Set: map3k5
Species: Homo sapiens
Database: Harmonizome dataset GeneRIF Biological Term Annotations
Description: mitogen-activated protein kinase kinase kinase 5. Mitogen-activated protein kinase (MAPK) signaling cascades include MAPK or extracellular signal-regulated kinase (ERK), MAPK kinase (MKK or MEK), and MAPK kinase kinase (MAPKKK or MEKK). MAPKK kinase/MEKK phosphorylates and activates its downstream protein kinase, MAPK kinase/MEK, which in turn activates MAPK. The kinases of these signaling cascades are highly conserved, and homologs exist in yeast, Drosophila, and mammalian cells. MAPKKK5 contains 1,374 amino acids with all 11 kinase subdomains. Northern blot analysis shows that MAPKKK5 transcript is abundantly expressed in human heart and pancreas. The MAPKKK5 protein phosphorylates and activates MKK4 (aliases SERK1, MAPKK4) in vitro, and activates c-Jun N-terminal kinase (JNK)/stress-activated protein kinase (SAPK) during transient expression in COS and 293 cells; MAPKKK5 does not activate MAPK/ERK. [provided by RefSeq, Jul 2008] (NCBI Entrez Gene Database, 4217)
Set type: biological term
Association: gene-biological term associations from literature-supported statements describing functions of genes
Measurement: association by literature curation

Genes (5):
- GSPT1 (G1 to S phase transition 1)
- MAP3K5 (mitogen-activated protein kinase kinase kinase 5)
- MAP3K9 (mitogen-activated protein kinase kinase kinase 9)
- PDIA3 (protein disulfide isomerase family A member 3)
- TXN (thioredoxin)
